Organism: Danio rerio
Source: ZFIN single-gene phenotypes, by affected structure or process
Aspect: zebrafish anatomy

Genes whose perturbation gives this phenotype (24):
- adamtsl4 (ADAMTS like 4): (absent) adamtsl4<ucl6/ucl6> (AB) ZDB-PUB-240620-13
- aldh1a2 (aldehyde dehydrogenase 1 family, member A2): (increased thickness) WT + MO1-aldh1a2 + MO4-tp53 ZDB-PUB-111130-16
- alx1 (ALX homeobox 1): (disorganized) WT + MO1-alx1 ZDB-PUB-121019-16
- cdh2 (cadherin 2, type 1, N-cadherin (neuronal)): (structure) cdh2<m117/m117> ZDB-PUB-100910-13; (anatomical surface structure) cdh2<m117/m117> ZDB-PUB-100910-13
- chst6 (carbohydrate sulfotransferase 6): (absent) chst6<ibg3/ibg3> (AB) ZDB-PUB-241207-2; (opaque) chst6<ibg2/ibg2> (AB) ZDB-PUB-241207-2; (absent) chst6<ibg1/ibg1> (AB) ZDB-PUB-241207-2; 3 more
- crb2a (crumbs cell polarity complex component 2a): (anatomical surface structure) crb2a<m289/m289> ZDB-PUB-100910-13
- dag1 (dystroglycan 1): (absent) dag1<cl500/cl500> (AB) ZDB-PUB-110214-7
- dnajb1a (DnaJ heat shock protein family (Hsp40) member B1a): (degenerate) WT + MO1-dnajb1a ZDB-PUB-160525-6
- epb41l5 (erythrocyte membrane protein band 4.1 like 5): (structure) epb41l5<b781/b781> ZDB-PUB-100910-13; (anatomical surface structure) epb41l5<b781/b781> ZDB-PUB-100910-13
- foxe3 (forkhead box E3): (nucleate quality) WT + MO1-foxe3 ZDB-PUB-060921-4; (composition) WT + MO1-foxe3 ZDB-PUB-060921-4
- guca1c (guanylate cyclase activator 1C): (fibroblast absent) guca1c<ucl1/ucl1> (AB) ZDB-PUB-200520-1
- hspa8 (heat shock protein 8): (increased thickness) hspa8<hi138Tg/hi138Tg> ZDB-PUB-221229-3
- lama1 (laminin subunit alpha 1): (increased thickness) WT + MO5-lama1 ZDB-PUB-060315-10
- mab21l1 (mab-21-like 1): (apoptotic process increased occurrence) mab21l1<mw714/mw714> ZDB-PUB-210212-8; (decreased thickness) mab21l1<mw714/mw714> ZDB-PUB-210212-8; (opaque) mab21l1<mw714/mw714> ZDB-PUB-210212-8
- mab21l2 (mab-21-like 2): (morphology) mab21l2<mw702/mw702> ZDB-PUB-150227-5; (morphology) mab21l2<mw701/mw701> ZDB-PUB-150227-5; (pigmented) mab21l2<mw702/mw702> ZDB-PUB-150227-5
- mbnl1 (muscleblind-like splicing regulator 1): (alternative mRNA splicing, via spliceosome disrupted) mbnl1<b1358/b1358> ZDB-PUB-210616-20; (alternative mRNA splicing, via spliceosome disrupted) mbnl1<b1359/b1359> ZDB-PUB-210616-20
- mcoln1a (mucolipin TRP cation channel 1a): (glycosaminoglycan increased amount) mcoln1a<hg82/hg82> ZDB-PUB-170428-2
- pals1a (protein associated with LIN7 1, MAGUK p55 family member a): (anatomical surface structure) pals1a<m227/m227> ZDB-PUB-100910-13; (structure) pals1a<m227/m227> ZDB-PUB-100910-13
- pax6b (paired box 6b): (collapsed) pax6b<tq253a/tq253a> ZDB-PUB-200620-15; (mislocalised) pax6b<tq253a/tq253a> ZDB-PUB-970210-16; (malformed) pax6b<tq253a/tq253a> ZDB-PUB-150219-1
- pitx2 (paired-like homeodomain 2): (morphology) WT + MO4-pitx2 ZDB-PUB-120207-8; (abutting lens capsule) pitx2<mw709/mw709> ZDB-PUB-180306-7; (morphology) pitx2<sny7/sny7> (AB/TU) ZDB-PUB-160615-2; 4 more
- prkci (protein kinase C, iota): (anatomical surface structure) prkci<m567/m567> ZDB-PUB-100910-13; (structure) prkci<m567/m567> ZDB-PUB-100910-13
- prss56 (serine protease 56): (decreased thickness) prss56<re11/re11> ZDB-PUB-220315-30
- vars1 (valyl-tRNA synthetase 1): (edematous) vars1<lv101/lv101> ZDB-PUB-190214-3
- znf469 (zinc finger protein 469): (central region decreased thickness) znf469<zju237/zju237> ZDB-PUB-230601-37; (peripheral region decreased thickness) znf469<zju237/zju237> ZDB-PUB-230601-37

Further genes annotated to more specific terms (8):
- cpamd8 (C3 and PZP like alpha-2-macroglobulin domain containing 8)
- crb2b (crumbs cell polarity complex component 2b)
- crim1 (cysteine rich transmembrane BMP regulator 1 (chordin-like))
- ctns (cystinosin, lysosomal cystine transporter)
- fn1a (fibronectin 1a)
- lum (lumican)
- myoc (myocilin)
- surf1 (SURF1 cytochrome c oxidase assembly factor)

Phenotype: cornea
Multi-tissue structure that forms the transparent front part of the eye, covering the iris, pupil and anterior chamber.
Identifier: ZFA:0000640
Synonyms: corneas
Parent terms: is a anatomical entity; is a multi-tissue structure; part of anterior segment eye
Child terms with annotated genes: corneal epithelium (15); corneal stroma (14); Descemet's membrane (1); corneal endothelium (4)
